Organism: Homo sapiens
Source: Harmonizome dataset TargetScan Predicted Conserved microRNA Targets
Set type: microRNA
Association: target gene-microRNA associations predicted using conserved miRNA seed sequences
Measurement: association by computational motif search

Genes (256):
FUT4, ENKD1, THBS1, LRRC8C, NAA16, UBE2K, DKK2, HMGXB4, ATOH7, ARPC3, ANO1, MAST1, UBP1, PAMR1, KLHDC7A, FOXD3, ST6GAL2, STAT6, DKK1, NXPH2, PAPOLG, FAM76B, USP10, PLPPR1, GRHL1,
FHOD3, NCAM2, PCDH18, ZDHHC22, PPP1R3B, B3GNT9, PTPRF, MEA1, TPM3, SAT1, PUS7, DNAJB7, RNF138, INSYN2A, RAB43, GNB4, IRX2, STXBP5L, ISY1-RAB43, PLEKHG3, PTCH1, INSIG2, FUBP1, CSRNP2, NLGN2,
TPD52L2, SLC12A6, SLC24A3, UNC5A, BAMBI, PRR12, DCAF7, PPARD, SP100, RBM15, TAB3, CBX4, PAM, E2F6, MEF2D, RHOQ, CCDC107, LDB3, HIC1, JADE1, MAPK6, GABRB3, SEC63, PDK3, CTLA4,
HMGB1, NEO1, PDPN, SELENOI, MAPK9, HDGFL3, CEP57, KLF7, NUS1, RBM25, GRIN3B, NTN1, ATF7IP2, LSM14A, POU3F1, USP31, GCA, WNK1, ADD3, RPL36A-HNRNPH2, HNRNPH2, FAT2, PRKAA1, EHHADH, PLRG1,
SPMIP4, ELL, GRN, RLF, ZNF782, GK, FAXC, SNTA1, SMURF1, SORCS3, YY1, RBM3, MAP7, KCNIP4, KTN1, BPTF, EPB41L5, ARHGEF26, CSNK1A1, IKZF1, HLF, SLC24A4, CFAP44, PURA, AUTS2,
GSK3B, NEDD4L, UBE2E2, RANBP9, PPP1R3C, AP2M1, ADAMTS3, PPM1G, PGRMC2, JMY, STAG3L4, TMEM130, LTBP3, LRCH1, CDC42EP3, MEX3C, B3GALT2, TAOK1, SLC49A4, SIK2, EN1, CDH2, UBE2Q1, TNS1, RIMS1,
RNASEH2C, NSD1, EPHA4, PLAU, RASD2, EFEMP1, SET, KAT7, PCDH7, STX1B, PDS5A, GRINA, FAM117B, LAMP1, PKIA, TEAD1, ASXL1, ACTB, GRM6, EHF, LPIN2, KPNA4, MIA3, TNRC6B, ATP2B2,
CHD1, ZNF217, LMX1B, PPARGC1A, EIF5, ARL15, RNF38, IRS2, CFL2, PHACTR2, NEGR1, SMG1, ZIC1, FOXO1, PAPPA, ZMYND11, EYA4, ARID1A, SOX5, MYBL1, IP6K1, PCDHA8, PCDHA5, PCDHA6, PCDHA2,
PCDHA4, PCDHA7, PCDHA3, PCDHAC2, PCDHA12, PCDHA11, PCDHA10, PCDHA13, PCDHA9, PCDHA1, PCDHAC1, PDE7A, ASIC1, CREBZF, MID1, ZNF518B, IRF1, MAP3K2, PTBP2, NFIB, XIAP, CEBPB, PRPF40A, THBD, BACH2,
NRK, EPHA7, SLC5A3, NRIP1, ITPRIPL2, NOTCH3, U2SURP, ZKSCAN2, ESRRG, MTDH, AKT3, ONECUT2, ZFAND5, DIXDC1, CADM2, AFF4, FBXO33, HOOK3, MED12L, TEF, LCOR, LPP, TCF4, ZFX, PHIP,
KCNN3, KMT2A, GPRIN3, ABHD2, BACH1, BNC2

Gene set: hsa-miR-3177-5p
Link: http://www.targetscan.org/cgi-bin/targetscan/vert_70/targetscan.cgi?mirg=hsa-miR-3177-5p
